Transcription factor: NHLH2 (nescient helix-loop-helix 2)
Species: Homo sapiens
Database: ChEA3 tissue library, fibroblast
Content: genes co-expressed with the factor in samples of this tissue

Co-expressed genes (300):
BARHL2, NKX2-5, HEY1, KRTAP19-1, ZNF768, POU4F1, CDX2, PDX1, DADB-110M10.7, XXBAC-BPG32J3.19, LBX1, GPR27, PRDM13, HOXD13, E2F6P4, DUSP15, NKX2-4, RPS2, ZNF703, NUP62CL, RHOXF1P3, EN2, RPL39, RADX, RP11-364B14.3,
AMOT, RPL3, CDC25A, TRAV19, CKMT1B, AQP10, TRAV18, HELT, ALOX12P1, ESX1, HS6ST2, RP11-512N21.1, COQ8A, RSL24D1P2, RHOXF1, FP325331.1, CDC7, CEBPG, CSNK1E, HMX1, MAPK15, TAS2R2, RP13-228J13.8, FGF21, SMIM45,
LUZP4, ABCC8, RPL4, CRYGD, KLHL14, FOXC1, RACK1, MYH4, TOMM20, HAPLN2, RNF138, CBY2, FLT4, ZNF711, MYO3A, BCOR, EZHIP, RAC3, TATDN2P1, H1-0, RPS27P20, SPINK2, RAP2CP1, CLEC4F, CD207,
TUBBP5, RP6-24A23.6, FOXN4, CKMT1A, LRFN1, MST1, OLIG1, ENPP7P12, PARP1, CA8, SHISA8, RHOXF1P1, IRS4, ZCCHC12, CDT1, RPS4X, SLAIN1, CYP4F32P, MAGEB18, RBM11, DIPK1B, CRYGFP, GBX1, HNRNPA1P11, RPL41P2,
RPRD1A, LRATD2, FOXRED2, CA2, GNL3, SPDYC, EXO1, HOOK1, EEF1G, HOXB9, RP5-862P8.2, NUP133, NUP210, KRTAP19-3, GSTM3P1, VARS2, ZBED10P, PAN2, EMD, TP53TG5, GPC3, HIC2, PAGE4, PYGL, CROCCP4,
ZBBX, MST1P2, RPL13, RP11-58K22.2, MARCKSL1, OTUD7A, RPL36A, AFDN, MAGEB2, EMX1, PRSS30P, CSPG5, DSC2, RP11-357G3.1, DDX17, NMU, HPCAL4, EPB41, MSX2P1, CBX2, RPL29P12, NALF2, PRRT4, RP11-490K7.1, SCUBE2,
BMP7, ABCB5, PROK2, GOLGA2P7, RPL29, RPS8, ANKRD34B, RPL23AP31, HOXA10-HOXA9, PHB2, BEX2, RPS6, DSG2, SERBP1, USP1, DHFR, TP73, RPL24, NOP56, RPL21, RPL7A, PRSS50, RHOQP2, SLC44A5, RIMS4,
ZNF24, HES6, RPSA, TAF5L, DDX39B, KDM7A, LHX6, IGLVIVOR22-1, MAGEA11, CEBPA, TRIM10, NUP205, EIF4EP3, MIEF1, RRP1B, CTC-458A3.1, CPVL, RP11-554D14.2, PPP1R8, CUX2, HMGN1, SRSF5, ZBTB33, DISP3, SNX10,
RP13-346H10.2, TSPAN33, CRYGC, AK2, MPPED1, RPL32, RP11-290L1.4, CRKL, ANKRD26P3, MAPK8IP2, MYCL, PNMA8A, CDS1, TMEM74B, ZCCHC3, RPS7, ZNF48, TDRD5, ZIC2, YARS1, MERTK, JPH1, TEX14, COL2A1, RBMX,
SYT9, HOMER2P1, CAMSAP3, PABPC1L2B, NKRF, AGTPBP1, RPS18, PPM1E, MGAT4A, KLHL23, ATF4, AKAP1, HTR3A, RBBP4, ST13, HNRNPA1, MNX1, NEK8, TAF4B, DENND11, MAZ, RP11-701H24.9, AP000936.1, ISYNA1, NRARP,
STK26, RHPN1, RP11-1275J23.3, CHRNA3, ZNF204P, LBR, CRACDL, GRK6, DCLRE1A, ZNF664, RPL9, IGFBPL1, PDXP, FRMD8P1, RASGEF1B, CSKMT, TRAV8-6, SEMA5B, INSM1, ENTREP2, COCH, RP11-349N19.2, C2orf72, ARRB2, RBM26,
DPYSL5, MAML1, RPS3A, TBC1D4, AMBN, TMEM185AP1, RPS17, ELP1, DDIT4, RCC2, KHDRBS1, SDE2, RPL18, GPRC6A, YTHDF2, HEPACAM2, CCDC117, RPL17, PPP4R3A, SPTBN2, PHGDH, EIF4A2, CKB, RANBP1, FEM1B
